Disease: mitochondrial complex V (ATP synthase) deficiency nuclear type 7
Species: Saccharomyces cerevisiae S288C
Database: Alliance of Genome Resources disease annotations
Description: A mitochondrial complex V (ATP synthase) deficiency that has material basis in homozygous or compound heterozygous mutation in the ATP5PO gene on chromosome 21q22.11.
Identifier: DOID:0070464
Synonyms: ATP5PO-RELATED CONDITION; MC5DN7
Parent terms: is a autosomal recessive disease; is a mitochondrial complex V (ATP synthase) deficiency
Evidence codes: IEA electronic annotation

Associated genes (1):
- ATP5 (F1F0 ATP synthase subunit 5): implicated via orthology, IEA based on ATP5PO (Hsa)
